Organism: Schizosaccharomyces pombe
Source: Gene Ontology annotations
Aspect: biological process
Evidence codes: IMP mutant phenotype

Genes annotated directly (1):
- peg1 (CLASP family microtubule-associated protein): involved in, IMP PMID:18061564

GO term: microtubule bundle maintenance
The organization process that preserves a microtubule bundle in a stable functional or structural state.
Identifier: GO:0062195
Parent terms: is a cellular component maintenance
